Organism: Homo sapiens
Source: Harmonizome dataset dbGAP Gene-Trait Associations
Set type: trait
Association: gene-trait associations curated from genetic association studies
Measurement: genetic association by data aggregation from genome-wide association and other genetic association studies

Genes (52):
DCHS2, DMD, CNTN4, CUBN, GALNTL6, NRG3, MEAF6, AGR2, DAB1, MACROD2, PLA2G6, DCC, ANO6, SNCAIP, TDRP, TRPS1, ZNF268, NALF1, LINGO2, ZNF605, KSR2, ZNF10, SDHAP3, NTM, RBFOX1,
TSHZ2, SPATS1, ZNF140, RPL22L1, TTC23, ADH4, TTK, LVRN, KRTAP17-1, GPC6, ZNF365, GPR137B, LRCH1, ABTB2, KRT35, CASC15, NRAS, KCNIP4, CARMIL1, PAIP2B, MICAL2, LPP, TMEM120B, RHOF, CTNND2,
SLC35F4, AGBL1

Set: Erythrocytes
